# Raph1

Organism: Mus musculus
Source: miEAA, miRTarBase mature

microRNAs (5):
- mmu-miR-3097-5p
- mmu-miR-3470a
- mmu-miR-34b-3p
- mmu-miR-5128
- mmu-miR-686
